Kinase: ILK (integrin linked kinase)
Species: Homo sapiens
Database: KEA3, prePPI library
Content: binding partners predicted by PrePPI

Interacting proteins (2767):
WASL, PSPN, GJA1, DCTPP1, ANKRD2, EPHA8, MYLK, RAG1, BAG3, RNASEL, SNCA, TESK1, FGF9, GLI2, CACNA1S, EIF2B5, VPS26A, ARPC1A, EIF4G2, COLEC12, TCIRG1, TGFB1, NISCH, LIMK2, MIF,
INPP5D, RALA, FOXF1, ANKRD18B, EPHB6, SFRP5, ITGB5, ARHGAP6, HBEGF, EHMT1, MSH2, MEN1, LATS2, SDC4, TICAM1, KLHL42, CCL24, STK36, MBNL3, AIFM1, ANKRD20A8P, ROBO4, PACSIN2, MAP3K4, FST,
FGFR2, GBX2, STRADA, TNFSF11, CEP43, ITGAL, LHX4, GNAI2, S100A7, EIF2AK2, PDGFRA, HIF1AN, RPTOR, IL10, ETS2, FBLN5, ASB13, CD38, IRF3, MAF1, TUBB1, WDR6, MAP3K13, SCAP, B4GALT7,
ANKS3, TTC8, TRAF5, IL26, NUMBL, PSMD7, CARD8, PRKN, SMTN, GNA12, PDLIM4, CBX4, PRKAA2, PHB2, INPP5J, ITGB2, PJA2, MAPKAPK3, ZNHIT1, ASB8, TMX1, SP100, ARHGEF2, MNT, MSN,
SOX2, DICER1, SOCS2, SIGIRR, ADM, MTMR2, TSSK6, INSR, IGF2BP1, SEMA4C, CLIC2, COPS5, BCKDK, TTLL1, CARD9, VIL1, CAP1, NABP1, CHRNB4, ASPM, LIMCH1, CCDC47, ANKDD1A, CCN1, EGR2,
NRP2, PPP1CA, BCCIP, FAT1, STK35, HSD17B12, CISH, ASB11, ADCY6, CSRP2, SLITRK1, TAF10, CYTH3, RGL2, FKBP8, PDGFB, GSC, PARD6B, PRKCB, GLI3, ADIPOR1, ANK2, ZFYVE9, GRSF1, RND3,
BOC, KCNH2, PKD1, PPP3CC, IKBKB, IKBKE, SNAPIN, PSMB6, KCTD11, UNC5B, FSTL1, PLS3, NFKB2, PRP4K, SH2B2, SRD5A3, ANKS1A, CLDN1, FLNA, GABRA6, CHRNB1, TXNRD1, SRF, CAPG, HHEX,
CDK11B, ANKRD34C, GMIP, CCT6A, CAP2, NPRL2, PEAK1, ACP6, DLX1, SLIT1, NTRK1, MAGT1, MYO9B, SLK, PTPRG, MARK4, FSTL3, HNRNPL, MBP, ACER2, PAK6, PNKD, MKNK1, RRAGC, TMUB2,
POLR2B, BBS2, TNR, CAV1, NGFR, GABPA, SSR1, VILL, ZNF133, POU4F3, TBC1D22A, DDB1, BIN3, MAST2, ALDOA, NXF1, PLK3, WWC1, EIF5AL1, DHX36, GSPT1, TGFB2, MYOD1, HSPA5, TSC1,
GRIN3A, PDGFRB, BARX2, PXDN, NUDT12, CHRNA7, SQSTM1, ASB15, TNIK, SPP1, STAT5B, TNS2, DNPH1, KATNA1, SIRT2, NEK5, MAP4K4, ERF, ZNF24, HEXB, SHC1, RBM19, VASP, CARM1, RELA,
ANKMY2, DSTN, ANKRD34A, CDKL4, LIMK1, FKBP5, FLT4, LTBR, ABL2, SPTBN5, FASLG, MAPK3, TMSB4X, HSPE1, GET3, NPR2, PAFAH1B1, CRISPLD2, SPTB, ENG, SCRIB, RNF113B, COBL, BRCA1, BCL10,
GLO1, ITSN1, CTSH, ANKRD36C, ATRN, MAP3K11, ATP6V1H, ITGA9, EHD4, DUSP10, DTX4, RAB11A, MOV10, ACTC1, TNK2, BDKRB2, GCM1, ERCC2, ACTA2, TP63, MARK3, NPY5R, MCRS1, LAT, MAP1S,
HOXA7, CHRNA1, SOD1, PTPN11, CNN2, CDKN2D, PRKCH, PCGF1, ARPC2, CHEK2, F10, EIF2B2, ANXA2P2, SH3BP5, COL3A1, ARIH2, PPP1R16A, SLIT2, CST3, PLPP1, SCEL, TNF, NRARP, S1PR2, MIB2,
YBX3, PHF1, NLK, ITGAV, WRAP53, LIMS1, CDK15, SH3PXD2B, ISL1, TGFBR2, KANK1, HNRNPF, PIK3CB, RNF24, GAS2L3, CYTH1, PRKCE, ITGB1BP1, SHANK1, SNX6, FER, DNAJA2, TAF9B, NLRP1, SPRED1,
KLHL10, SCN2A, PRKRA, UNC13B, UBXN6, HGS, TUBA1B, BIRC3, FRK, ACTA1, IGFBP3, RUVBL2, CDK20, PSME2, AKT2, ANXA2, PKP2, MAP4K3, ONECUT1, ADAM10, KAT5, XRCC5, NCAN, MAPRE3, RAD9A,
LHX8, ANKRD23, SMG5, EGF, DCLK3, CX3CL1, ESR2, MFGE8, SH3KBP1, PCSK5, SETDB1, MRPL17, FCGRT, ADAM12, TTBK1, MAPKAPK2, NFKBIA, NRP1, CCT3, HIPK1, ERBB4, MNAT1, EPHA3, OBI1, CAPNS1,
NET1, SLC44A2, CDC37, TBCE, PRKACA, CCNB1, SIRT1, INF2, WASF2, TNKS, SERPINH1, MAPK7, ANKRD29, DHCR24, TUBB2A, ROBO1, MMP14, SMAP2, SPDL1, LONP1, KCNK3, HACL2, PFDN2, SFXN3, RBM5,
EFNA5, GNB1, FYB1, EIF2B4, ETS1, TXNDC8, DGKQ, PSMB3, OGFR, KLHL20, AGGF1, BTG1, CACNA1F, S100A11, BCL3, FOXC2, ATL2, ELK4, PTPRC, UCHL1, ABI3, FGD2, NEDD4, SLC16A1, COL14A1,
TGFBR1, BMX, MAP3K9, CTTNBP2, FZR1, ARRB1, TAFAZZIN, ESPNL, TEX14, STK40, TBX18, FLT1, NUMB, VWC2, PPAT, PLK1, GHR, MTSS1, SOX9, RRAS2, RPS6KA2, ALX1, CDC42BPG, CTSC, RB1,
DST, CAMK2G, FKBP4, TNFRSF11A, CCND1, IRS1, RNF4, AXL, ZNF746, UBFD1, MAPKBP1, GALNT1, MAPK15, WNK4, CCL5, CCL26, DAP, RFWD3, LAX1, PPP1R12B, SDCBP, PAICS, POU5F1, FGFR4, SDF4,
NGF, PSMD1, PSMD3, ITGA10, NKX2-6, HDAC2, MYH6, CD40, GATA5, ROCK1, CD44, ASH2L, RAB6A, FGD6, HOMER1, FABP4, NEB, RTN4, CCDC80, RRAD, ITK, IRAK4, DUSP6, PTK6, CIAO1,
TRPV5, NLGN1, HOXD10, TRIM11, HEXIM2, OSTF1, MET, FHL1, RHOQ, RHOT1, TAB2, TACR1, BLK, COL15A1, MAMDC2, PCBD2, PPARG, RAB29, BDNF, MC1R, FAF1, INVS, MIB1, GPR65, NPC2,
TNKS2, CRIP2, WTIP, LIF, TTC1, HSP90AA1, GNAO1, GRK1, ELOC, BCR, KANK2, NUP62, ANKRD65, H2AX, SPINT1, EDC3, MAPRE1, ZBTB18, ILF3, SRPK2, RAC2, PRNP, CNKSR3, SH2D3C, PIM2,
STRADB, DGKZ, MAP4, PPP1R2B, HIF1A, CASP7, ROR2, CDC20, ARAF, RAPH1, VAV3, HAUS5, RNF40, SCUBE1, SOCS4, HERPUD1, RPS6KA5, LGALS3, XYLT1, SIK1, DUSP1, UQCRH, SHB, ITGA8, LRRK2,
TYK2, ANKRD30A, S100A4, TRPV1, P4HA2, GNAS, ITM2C, IBTK, ITGAE, MST1R, ACBD6, SKIL, RFPL2, ACAP3, CDKN1A, EPHA7, INPP5K, PPM1A, PPP3CA, CASP8, TUBB6, STT3B, ATP7A, UBOX5, UQCC2,
TBC1D1, MAPK13, ELF4, INHA, TAF9, UNC45A, BCL6, MYL9, POTEF, ALS2, GAK, OGT, RBCK1, ZFHX3, NABP2, COL16A1, EMD, PSMD4, ANAPC11, CDK11A, BRSK1, IL9R, LOX, MAP3K5, PSMC4,
SCYL3, TBX3, BUB1, CAMKK1, PRKCD, FZD6, HAX1, FERMT2, SPINT2, RAB5A, PES1, OPHN1, SHH, PDGFC, BARHL1, TGFBI, EIF2AK4, RPS6KA3, SFN, NDUFS3, CUL7, CAMKV, APBB1, MAPK8, TCF7L2,
PAX7, ANKRD55, SIPA1, NUBP1, TNFRSF21, HSF1, NDRG4, FERMT1, COMT, DDX5, PDCD10, CCT5, BCL9L, TUBB2B, ACAP1, COPG1, PIM3, MASTL, ILK, GRK6, SOX15, TUSC3, SOX5, ANKRD52, CSNK2A1,
ZAP70, RDX, ACACA, POU6F1, COQ8A, SIX2, HFE, RPS6KB2, CASKIN1, MICAL1, PLA2G6, FTL, RIPK4, NEK1, BIRC2, PKM, PCGF6, RNF113A, MSX1, DHCR7, CKS1B, TEK, RCN1, TGFB3, GDNF,
ASB7, HTATSF1, NTRK3, CCT8, IL12A, UBE3A, LMNB1, PRKX, DVL1, APC, HECTD1, TANC2, STK16, STK25, ANGPT1, MSTN, YWHAG, MAP7, SERBP1, CDK10, GAS6, CRIP3, ADRA2C, BAX, FXN,
DZANK1, CLPTM1, PRAG1, XPO7, SEMA3C, ANKRD33B, CASS4, ALYREF, RDH10, DERL2, PSTPIP2, PDPK1, GAS7, GDF2, PEA15, BTK, S100A9, TSPAN6, RIOK3, EFNB1, RNF31, PEX5L, MUC5AC, DNAJA1, ADRM1,
SCYL2, BMPR1A, GSN, PICALM, YWHAZ, NAV3, FGF7, CHUK, CDC27, BMI1, STK32B, ELMO1, INHBA, TNXB, RRAS, GADD45B, AHR, PAK5, SRI, TXK, AGER, CABLES2, TANC1, ATP5MK, COL8A1,
DUSP3, ATM, PRKDC, FOXD1, GRB10, CXCR4, DYNLT1, ANKRD39, PLK4, QKI, AKAP5, TNNC1, STAT3, ANAPC7, ASB2, LMO7, RNF10, IGFBP4, XRCC6, CGRRF1, CALCRL, CD2AP, USH1G, FGF1, KPNB1,
EMILIN1, WLS, DNAJC5, GRB2, TSG101, RAN, TAOK2, RBPMS, ZMIZ1, ANKRD12, SMARCD3, ECT2, POT1, IFT70A, PAK3, MED1, IRAK3, DIPK1A, CD74, NOG, HEXIM1, ANKLE2, RIPK2, NDNF, ZNF205,
NOL3, CAPZA3, SNW1, WDTC1, TAF1, APAF1, WDR45, FGR, ACVR2A, SOCS3, PSEN1, VRK2, CNN1, TRAFD1, TUBA1A, RPA1, FOS, JARID2, LPP, NTN4, NFKBIL1, TUBB, TMEM115, HSP90B1, SKA2,
PLEKHO2, CDH5, ACTN1, CSRP3, LHX6, WDR1, MPV17, SPOP, CDH4, TRIO, RUNX3, CDK4, CLIP3, EHD1, MAP1B, PRPF8, PROX1, RBP4, PLEKHG2, TPRA1, ANKRD20A2P, YES1, TGM2, SOWAHB, TTK,
CCL4, CASP3, LEPR, PRKAR1A, ANK3, HSD17B10, ANKRD54, OXA1L, KDM6B, IL6ST, ANKRD6, PHB1, ANAPC2, RICTOR, CAND1, LZTR1, ADD1, CHMP7, ARF6, TNNT2, SKAP2, ASB5, GDF11, CSNK1A1L, ADGRB1,
TPPP, PPP1R12A, CUL5, TNS1, RPN1, KCNIP3, AP2S1, RNF19A, FOXM1, NENF, RNF181, SF3A1, CDK5, FBXW5, EDNRA, ANKS6, PCBD1, PIAS1, GIT1, DCLK2, CLEC11A, STK38L, ASPH, CDK6, SH2D3A,
NSMCE3, COX4I1, ITGB1, CAPN2, ARFIP2, POLD4, TWIST1, CCNI, COL12A1, PLAT, S100B, FRS2, FOXA1, PDSS1, ATG5, PARD3, TLX2, CHMP1A, SOCS7, KDM4B, PROK2, ANKRD35, P2RY12, ABL1, NCOA3,
ITGA2, DAG1, CYB5R3, ZFPL1, NFKBIE, HOXA5, LNX1, LEF1, THBS1, MAP4K2, CAPZA1, NAP1L1, CRKL, ELF3, COXFA4, ANKRD31, IGF2, RSU1, RBM42, TNN, PLOD1, GLRB, ARID5B, NFATC1, NOTCH1,
NEK3, VAMP3, TONSL, HACD3, MMP19, RNF145, DNAJB6, MLXIPL, SRPK1, MTOR, PSMD2, CSNK1A1, RARG, GAS2L2, TUBA1C, SVIL, CAPRIN2, SNED1, NACC1, PLEC, AKAP8, CRIP1, VEGFC, EMX2, CDKN2A,
ETV7, ETV5, IFT172, JUP, TNFRSF12A, CD9, CXXC5, ATP6AP1, CHMP6, HECTD3, CAMK1, DOCK2, CALD1, NOTCH2, OSGIN1, NEK6, LGALS9, RANBP9, CUL2, AGAP5, IL1RAPL1, ANKS1B, PBK, NFATC4, BFAR,
HRAS, ARHGDIB, FICD, TSPYL2, FBLIM1, NEK4, ASAP2, NEK2, NOD2, ANKRD50, BAIAP2, GRK5, PIM1, SEMA4F, CLIC4, TNFSF12, EGFR, TRAF7, TRIB2, RPS6KA4, MAP2K1, HTR2A, SIM1, NRDC, TRAF2,
GNAI1, DAPK2, ADAM9, CDIPT, HDAC3, APBA3, ADNP, MAK, SYVN1, TNFSF10, WEE1, NDC80, AXIN2, SH3BP4, DDX17, PSMB2, RNF135, SUFU, PFN1, AGAP11, CASKIN2, TLK2, TSC2, TNS3, SLC25A13,
AEBP1, SMPD1, NSMCE2, APBA1, ARFIP1, USP16, LZTS1, FGFR1, NDUFV1, PRPF19, MYH11, POLDIP3, HGF, PIK3C2B, CREB3, HOXD11, LMO2, LHX9, HSPB1, SLITRK6, DMAP1, SESN2, FASN, BRSK2, CDKN1B,
DRD2, FBXO6, AGT, STRN, KCNH7, MMS19, RGS3, RIPK1, HSP90AB1, CXCL12, SUMO1, LHX3, UBC, KLF7, ANKRD34B, RNF185, COL5A1, TUBG1, RPS6KA1, GZF1, CLK3, TLR3, MAP3K7, PKD2, VARS1,
LIG4, BMPER, PPP1R9B, PLEKHA7, INPPL1, CACNA1A, NEK11, SCO2, GJC1, ARHGEF28, LGALS1, MDM2, SOWAHC, NAV1, FGFR3, ANKRD37, NUP205, CAD, DSP, ADAM11, SSBP1, S100A13, RRM1, PTK2B, LGI4,
NFKBIB, TRABD, AGPAT1, PPP2CA, TBK1, STK17A, DCLK1, EPB41, DVL2, OLIG2, RNF187, TP53RK, RYK, SCO1, SCYL1, POTEI, TP73, EHD2, IL12B, NF2, TUBA4B, ANKRD13C, MAD2L2, CAMK2D, NFATC2,
SMAP1, FOXO4, STXBP3, GPX1, SHBG, EIF5A, WNK2, SH3GL1, ISLR2, STAT5A, TPM1, MYOCD, NHERF1, SLF1, CC2D1B, CSNK1D, ARPC5, CCNE2, CRLF1, SRCIN1, TRIM54, RERE, OXSR1, KCTD5, ELAVL1,
FOXA2, EXOC4, FARP2, IGSF8, PRAM1, ITGB3, DEAF1, PTPA, HSPG2, SPRED3, LMO3, LYST, CRYAA, MAPK9, ITGAX, ANKRD30B, PLD2, ADAP1, PRKG1, CDK16, COL26A1, ABTB1, SH2D2A, MYL6B, HDAC9,
HINFP, RAB14, SRPRB, EIF2AK3, DYRK1B, PPP1CC, MYD88, DEPTOR, MID2, TRIB3, CDC42, PSMC3, GFOD2, CCT7, ZYX, COQ8B, LUC7L, PHKG2, STAT1, RPS4X, TNFAIP2, SMAD2, AURKA, EDA2R, BTRC,
PSMC1, PXK, AIDA, MACF1, ASB6, STX2, XPO1, EDN1, FLI1, CIT, LPCAT1, CLIC5, MYL6, ADRB3, CLCF1, P2RX4, GCHFR, DOHH, VSX1, PDLIM5, CYFIP1, CAMTA2, ATXN1, ATOX1, APP,
EPHB1, AZU1, SPEG, GLS, BCL2, DDR2, FYN, FLNC, IGBP1, KIDINS220, TADA2B, CAMK2A, OTP, AKT1, CHRNB2, PML, VAV2, KRIT1, NR2F2, RTCB, SMAD4, FUT8, WRN, PIP5K1C, CXADR,
DNAJC2, NUS1, OOEP, PDIA3, CANT1, MLST8, CASK, PDLIM1, FMNL3, CAPRIN1, VRK3, PLXNB1, RCC1, SERPINE1, MORC3, CLK1, CTTN, TSHR, KEAP1, LIMD2, ANKRD22, RPL24, NDUFA9, NOTCH3, SOCS1,
ASB3, MSTO1, CORO1A, GADD45A, COL1A2, HSPH1, PSMG2, KLHL21, TTN, SCARF1, PRKCZ, ULK1, GUCY2D, PFKL, WT1, ADCK1, ANKRD20A4P, FLNB, CAMTA1, PRKG2, MAP3K3, STK38, VMO1, NACC2, CBLC,
YWHAE, CAPN1, LIMD1, GIT2, ADAMTS13, AFG3L2, ENO1, TBX2, DNAAF5, PDGFA, GLUD1, KLHL1, NEURL1, PARVB, TBPL1, NEK9, RPS6KC1, GJC3, GNPAT, FCMR, TWF2, ANKRD40, SOX18, WFS1, REL,
UHRF2, ACAP2, CDH13, ARX, CDH11, CTR9, SNRK, PTP4A1, PLXNA2, ZNF354A, DPM1, MBD3, STAT6, ANKRD13B, POTEE, NOX4, ANKRD42, EIF4EBP1, ANXA5, JAG1, MERTK, KIT, NAB2, MAP3K10, ERG,
ILKAP, ACVR2B, RPL27A, GATA4, EPHA4, LSM10, FCER1A, MAP2K5, CLK2, IL16, PPT1, RBX1, DLC1, PTPRK, P4HB, CUTC, POTED, TRAF1, DBNL, ANKRD1, PPP1R16B, PCID2, TRIM22, POU2F1, PRKAA1,
SHROOM2, UBL5, TRADD, PPP1R13L, BMP10, TCAP, RMND5B, KLK6, KANK4, CREB3L1, BCAM, F7, CDKL1, DMTN, ANKRD36B, ADAM15, NUAK1, COL5A2, HR, SBK1, NBR1, NSF, PDLIM2, NPM1, EVA1C,
ATP5ME, CCNE1, CASP2, PSME3, ZNF579, PDPK2P, NOL8, IFNG, AKT3, PGR, SCIN, STAR, ALOX5AP, PPM1G, BBS4, SPOCK3, MMP2, PKMYT1, TNFRSF10B, SLC30A5, SMAD9, PDZRN3, CD3G, VEGFB, HLX,
DNER, MIPEP, HAND2, PMP22, PSMA2, EFHD1, CDK5R1, MPHOSPH8, CCNF, RBPJ, KAZALD1, AGRN, ADRB2, HSPD1, KRAS, TRPC4, ABLIM3, PRKCQ, CTBP1, CD36, CD47, PTPRM, ACVR1C, ATP2A2, RNF34,
ANKRD27, ARHGEF7, CSNK2A3, KIF2A, SYK, PSMA5, TSSK3, MAP3K2, RRM2, CAV2, SGK1, TECR, PRELP, SCN1A, ABTB2, PPP4C, PAK1, NUP93, ANKFN1, FHL3, LMCD1, ZNF185, GADD45G, SEMA3A, SHANK3,
NKX2-5, SNCAIP, FXYD1, HIP1, PIK3CA, ARMC6, ZBTB16, NOX1, USP39, POMK, SPHK1, GHRHR, PLXND1, RHOC, SMARCB1, ANKAR, ANK1, COL4A2, CHFR, TPT1, LRP1, MYC, VAMP7, LATS1, MAP2,
ZEB1, CDC42BPB, ANG, BMPR2, ZGPAT, RHOA, NCK2, ANKRD13A, NR1H2, TTBK2, ANKRD63, GLIPR2, ACTG1, SDC1, ABCE1, DPAGT1, P2RY2, PKIB, NMRK2, FN1, TRPV2, ANKLE1, RPS3, ITGAM, MARS1,
CCNG1, ATP5F1A, FEV, ANKIB1, KDR, COL18A1, RARA, PLEKHA2, SEMA3F, PYGO2, TNNI3K, RAC1, RFXANK, TRIM21, LYVE1, AGTR2, PFDN1, RUVBL1, NEBL, DIXDC1, TBX20, ELK3, ELOB, GLRA1, MRAS,
PNCK, LIMA1, SMAD3, TRAPPC1, ACIN1, CCL2, SEPTIN11, TRIP10, HIPK3, TRIM35, P2RY6, IGF1, KAT2A, ERH, GNA13, RAB24, S100A6, CELSR2, GIPC1, RHOJ, HADHA, ASB4, RBBP7, KCNH6, POLR2E,
NCK1, TLK1, FIS1, SEC61A1, ZDHHC17, MYL11, ICMT, PDLIM3, SEPTIN7, ABI2, FURIN, ARHGAP5, SYNPO2, NQO1, TTC28, SGMS1, PRSS2, CDKL2, UNC119, BAG5, ITGAD, AUP1, FOXN3, SPINK5, GAB2,
P3H1, ITPR3, TRAF3, PIK3R2, DLL4, ERBIN, VCAN, PFKP, SDHC, PPP2CB, FEM1A, C1QTNF2, TCP1, GRK3, PLXNA3, ADAP2, TRPV4, CSNK1G2, DNAJB11, HEATR1, UHMK1, HOXB2, TUBB3, SNX17, FIG4,
SH3GLB1, MSH6, SERAC1, CKB, PDK2, NTN1, ARHGDIA, DSCAM, CDC16, UBR2, LGMN, CAPZA2, EPHA1, KMT2A, TULP1, PLEK, EIF2AK1, NDUFV2, CNN3, NKX2-1, HDAC5, GSTP1, TARS1, EPHB3, MAP4K1,
BTBD6, FRMD7, FGF6, ASB18, PPP1R27, TRPC6, MYOZ1, GCLM, WDR77, ANKRD11, TUBB4B, CTSD, TLR4, SH3RF1, STK17B, SIK3, RAD23A, GRK2, PLEKHA1, GINS1, RGS4, MLLT1, CSRP1, CCT4, SKI,
CUL1, ARRB2, AGAP1, ARAP1, STK32C, FGF2, ARHGEF18, MLKL, GSK3B, ATP1A1, ZFAND2B, PTPRB, TFG, CAMK1G, CILK1, FOXO1, IGFBP2, JAK3, DUSP9, AGAP3, CDK1, FES, SPI1, TMOD1, PSMA1,
ARPC3, GNAI3, DOCK1, DDR1, MAPK1, CAMK1D, MAPK4, THRA, POTEA, TRIM13, MAP3K21, PEBP1, CDK14, NOC2L, CDK18, CDKN2C, BSG, PSMD6, PRMT5, ZBTB48, TSSK2, RECK, ANTXR1, IKZF1, SHC3,
ANKMY1, CACNB4, SOX8, MAP3K8, ASPG, OTUD4, CHRND, LAMA4, AGAP4, GTF2F1, NOS3, ADAM17, ANKRD49, PKN1, COPE, CDV3, MYLK2, F2R, SBK2, EPB41L2, POU3F1, PARP1, PINK1, VWA1, ANAPC4,
RNF167, TIMM50, AMOT, CTSZ, FOXC1, RBBP6, CCNA2, COL1A1, PDLIM7, SH2B1, NOTCH4, RHOT2, PSKH1, AKAP8L, ANKRD66, BAP1, EFNA1, ZMYND8, NFASC, IRAK2, ASB16, PRMT7, CD151, OSM, TAGLN2,
ACVRL1, ZNF568, GATA2, TRIP6, POTEJ, RUFY3, ADCK2, CDKN3, CDC42EP1, ANKRD36, DAPK3, ANKHD1, TRAPPC12, TMPRSS6, OSBPL1A, CLASP2, SNAP91, ROBO2, MAX, DRD1, IRX5, CRK, SRRM2, AMFR, GPS1,
TRIOBP, UBTD1, NDN, LRP5, ANKRD26, SORBS3, SRC, PIGT, ASAP1, HCK, PROK1, BAG4, FHL2, PCDH12, SELP, TUBA4A, MAPK8IP1, SIPA1L1, PSME1, ANKK1, CDH1, DYRK3, KCNQ1, TRIM73, BAIAP2L1,
CDK17, CHRNA3, CENPA, RBBP4, PNPLA6, CFL1, DLX2, PPP6C, CSNK2B, PPP1R2, PPARGC1A, CASP5, TP53, FADS1, DTX1, USP33, ASB10, PARVA, MUL1, ANKZF1, GABPB2, TRPV6, FYRD1, PSMD13, ESR1,
SLIT3, DMPK, VHL, SSR4, SPAG9, CEACAM1, MAPT, SNTA1, PLK5, ANKRD10, CDKL5, STK33, ASAP3, SPAST, STX3, GAS2, MAP2K7, NR4A2, STIM2, APBB2, ULK3, MARCHF2, EPHB4, ACTN3, PEX14,
PPP1R13B, BMP7, SBF2, AATF, AVIL, SEMA5A, ING4, SPDEF, PRKAG1, PHIP, AXIN1, GEMIN4, CDC42BPA, LHX5, TARBP2, PLCG2, TOMM22, ITGA2B, SMARCA4, CDON, TSHZ3, ETV4, MGAT1, INS, NAA10,
CELSR1, HTRA2, SPTBN2, MYL2, STK4, IRF2, ANKRD24, GABARAP, MAP3K20, ATXN10, SIN3A, ABLIM1, PRKCA, RAB5C, SHMT2, NFKB1, CSNK1E, ZFPM2, IFRD1, SIX4, ARFGAP1, CHERP, CTCF, TIMP2, STK3,
KLK8, COG7, IL31RA, NID1, ZC3HAV1, HDAC6, FNTA, NCKIPSD, ESPN, API5, SLC4A1AP, RNF141, RSF1, RPS6KB1, MIA3, PAK4, NID2, XIRP1, SPTBN4, RCN2, PDCD4, IL6R, PSEN2, BANK1, BBS7,
PRKACB, PRDM6, RTKN, COL8A2, AJUBA, CCM2, SOX17, RNF25, PRKY, MYRF, VASH1, GATA6, CDK5R2, RNF6, PKIG, CLK4, ACTR3, NTRK2, DBN1, ARHGEF11, ETV3L, MSR1, IGSF9, MAPK8IP2, FGFRL1,
COL6A2, CSTB, MYL3, CYTH2, APLP1, ERBB3, LIMS2, PHACTR3, CAMKK2, FGD4, TRAF4, TCF21, SORBS1, ASB9, SART1, RAD23B, SYNJ1, MUSK, SYNE2, STK24, MAP3K14, IL15, GPANK1, MAP3K6, BUB1B,
P4HA1, BMPR1B, LAMB1, DGKD, GNA11, ARHGAP17, LOXL2, MNX1, OBSL1, MYO16, NDEL1, TAGLN, DLX5, MAP2K6, FADD, YWHAQ, CNPPD1, MFN2, TIAM1, BCOR, UTRN, OTUD7B, BCORL1, TNK1, SOX10,
SGSM3, LPAR2, PXN, GCLC, TRIM5, SPTAN1, TNFAIP1, MAPK14, MTCH1, CD27, SOWAHD, RAB8A, MAP4K5, PRKAB1, LMX1A, PKN2, SFRP1, SLC25A1, ERCC1, MAST4, ARHGEF1, RNF20, MINK1, CDK8, PCLO,
ASB14, BAG2, ARFGAP2, CASP9, TULP3, IRS4, TIMELESS, SMAD7, SOWAHA, PRKAR2A, MAPK8IP3, CSNK1G1, DENND5A, MAVS, CFLAR, RHOB, RNF146, SEPTIN9, VCAM1, ROCK2, ARPC1B, HIPK4, RNF5, ULK4, MYO1D,
JAK1, SLC25A10, TRAF3IP2, CTSB, C2CD3, PSMD10, CSK, ROS1, MAPK6, PTK2, ACTN2, CANX, KRT73, PLAU, TNFRSF11B, DNMT1, CDK2, TP53BP2, HTT, ANKRD9, CLN3, MEOX2, NTF3, HOXA11, ALOX12,
DDX3X, TRIM47, BABAM1, GRN, FGD5, ONECUT2, SPTA1, ASB12, HMOX1, NIPBL, BTBD1, PPP1R12C, CD2BP2, KHDRBS1, CBL, RAI14, PHKG1, FANCI, HNRNPM, NINJ1, VDR, XRCC4, MAPK11, SMAD6, SBDS,
UGP2, UCN, DGKH, NF1, MARK1, PLXNB2, SHROOM3, IDE, DMD, NIM1K, MELK, HACE1, BIN1, TRPC5, BCAR1, POTEM, CDC42EP2, PTEN, LYN, LIN7B, PPP2R1A, RIPK3, RTF2, NEDD4L, LMO4,
CASP1, CAT, LASP1, C5AR1, NRK, PLEKHF1, WDR44, PRKAG2, ADORA2A, DHX15, MAP2K4, CDK5RAP1, LPAR1, MIXL1, CSGALNACT1, IPO7, ATAD3A, RASSF1, UBAC1, KITLG, PAK2, EIF4A3, CCND3, POSTN, MLX,
HSPA8, CD63, PA2G4, MADD, CLPB, ARNT, AMIGO1, AAK1, ABHD2, PPP5C, IRF2BPL, PEX10, UBE2V1, UBTD2, MPZL3, TWNK, CTNND1, KLHDC3, NUAK2, PHLDA3, DCX, LTBP4, PPL, SOCS5, THY1,
LRRK1, ANXA4, ANKRD62, TFAP4, RBM38, PRDX5, DNM3, YWHAH, AGAP7P, PIF1, NEK7, PCGF2, CSNK2A2, ACE, TAPBP, ANKRD19P, MRTFB, MKNK2, MAP3K12, JAK2, PARVG, ACTN4, RNF7, MAPK10, CAPZB,
DTNA, CXCL16, GNAQ, ROMO1, COL4A4, MAEA, EDF1, MTPN, SMAD1, GPR55, POLR2H, NR4A1, EPHB2, BUB3, IL6, ADAMTS2, ITGA1, SLC8A1, TERF1, ADAMDEC1, DRD3, HEMK2, EHF, HEY2, PELI1,
DDIAS, SMO, SH3GLB2, FEZ2, L1CAM, IGFBP1, ANKRD20A1, CCN2, MAPKAPK5, MYH9, CCDC88A, ABCF2, SLC25A22, CLASP1, PLK2, DCN, TCF4, PRKACG, ANXA7, ALDOC, LRPAP1, CALU, MARK2, TRAF6, ASB1,
MRPL44, RB1CC1, CDT1, TLN1, ZBTB17, CDC7, ITCH, TGFBR3, MICAL2, FEM1C, ANAPC5, CRX, FKBP1A, NRCAM, ZW10, LAMC1, ACTB, CCT2, TRIM37, ITGB8, NEIL1, ANKRD7, MAST1, BRCA2, PITX1,
AFAP1L2, PRKD3, ABHD1, MAGED1, VAV1, ZDHHC13, PTPRF, TMEM123, ELF1, TRIM27, XRCC2, TPGS1, TRPC1, ICAM5, LMX1B, RIOK1, LIN7C, DAXX, MALT1, PTCD2, IGFBP5, SOD2, GPS2, DUSP7, SEMA4D,
PIK3R1, YWHAB, USP11, GSK3A, TAX1BP1, PICK1, TUBB4A, PSMD8, NEDD8, RRP8, SNUPN, RNF26, GTF2H1, CDH2, GRK4, JUN, ADAMTS1, CRIPTO, ANKRD61, F3, MIER1, CACNA1C, EZR, ITGBL1, ITGA6,
EFNA2, ERRFI1, BARD1, SUMO2, TAX1BP3, LAMA1, SPOCK2, SNRNP35, RCAN1, ETV1, AURKB, PEX2, TRIB1, CBLL1, CABLES1, BAG6, PDE5A, CHD8, NFKBID, STX4, CALR, ITGA11, EPB41L5, UTS2R, HDAC7,
AIF1, NPR1, BRAF, ACVR1, CSF1, CDK7, EML4, CLIC3, RAF1, STUB1, PRX, LLGL1, ASZ1, CASP14, ECM2, ITGA7, KSR1, EPHA2, BCL2L1, CTNNA2, RNF11, B2M, TRIM28, TAF6, ECSIT,
PUF60, MAPK12, DHX37, KCNC4, SRPX2, HOXD13, CCDC85B, RIPOR2, ITGA3, RELB, SERPINA4, TRAPPC4, IGFBP6, ADD2, CD81, SEMA3B, TGFB1I1, ANKRA2, PRKD2, BTG2, PDCD1LG2, MPP1, RET, E2F1, IRS2,
HBP1, TEC, SPRED2, IP6K2, ANXA1, ATP5F1B, PPIL2, NEK8, TRPA1, AGAP6, ULK2, HSPA4, FOXL2, IL2, KCND2, COL4A3, CDK3, CLIP4, TNFRSF1A, FLII, TRIM69, THBS4, STK39, NEDD9, LAMB2,
NEXN, MMP9, LUM, TES, TESK2, BAMBI, GLI1, ITGB6, COPB2, GALNT2, GREM1, ATG16L1, LMNA, TTL, RASA1, ANKRD46, CASP4, ANKDD1B, PKIA, SIX5, DUSP22, DAPK1, ATP5MC3, ANKS4B, NPTN,
PTGES3, NKIRAS2, NCOR1, MAP3K19, KLC1, MAP2K3, CCNY, ERBB2, NRAS, PTPN3, LHX1, TNC, FMNL1, TGIF2, ANKRD18A, ISL2, EHMT2, EXT1, ANKRD44, COPZ1, AURKC, SDC2, COPB1, AR, GAS2L1,
ROR1, ANKRD17, TEAD4, CD276, P2RX1, EYA1, VCP, EGFL7, VTN, HLA-A, PIK3R4, POPDC1, ITGA4, PSKH2, PSMC5, DAB2, RCOR1, AAMP, ANGPTL3, DENND2B, CREBBP, PRDX2, GABPB1, CCND2, B4GALT1,
ARAP3, TIE1, CC2D1A, KATNB1, CD320, CTNNA1, ANKFY1, GDF9, LCORL, PRRX1, CDK9, CUL3, CNNM3, NKX6-1, HIPK2, AVP, PLG, DUSP16, IFT70B, RHOG, KCTD10, NFKBIZ, TADA3, GCN1, BARHL2,
DLG1, TCF3, PDSS2, NEU2, IRAK1, AGTR1, NRG1, VCL, ITGB4, FABP9, SLC12A2, KALRN, TSSK4, RNF166, SLC11A2, ZEB2, HDAC1, SIX1, KLHL22, EPS8, LAMTOR5, RNF41, EWSR1, MID1, ABLIM2,
PRKD1, CASP10, CRYAB, HDAC4, PRKCI, NUMA1, UBAP2L, IL1A, CDKN2B, LAMA5, UACA, DOCK7, RPS19, SCUBE3, RXRA, POTEG, PEX5, SIK2, ITGB7, SCN8A, METRN, DYRK1A, SLC2A1, ACSL4, PLXNA1,
SOCS6, CD28, SPHK2, C1QB, KANK3, VEGFA, CDKN1C, DGKI, GTF3C3, LLGL2, FOXS1, NRBP1, ANKRD28, EGFLAM, TBX5, LCP1, ABI1, BMP4, IGFBP7, FHOD1, MAST3, PTGS2, CACNB2, PKN3, SGK3,
PGF, MAP2K2, AIP, CNIH4, IGF1R, MBNL1, ATP6AP2, PBX1, CLN6, MAP3K1, FERMT3, MAFF, GTPBP4, ERN2, DYRK2, ANKRD16, VWF, CHEK1, FOXJ1, PRPSAP1, TAOK3, ERN1, CTNNB1, C1QTNF1, DAB1,
CNTF, PRICKLE2, ZFYVE28, CASP6, CSF1R, DDX21, RNF14, ANKEF1, CUL4A, NRBP2, IL1B, HOXA13, DNAJA3, EP300, UBE2B, FEM1B, NAB1, LNX2, HCLS1, RASGRP4, CDK13, DYRK4, EXTL3, SPTBN1, EEF1D,
ITGA5, TERF2, PSMB1, BMP2, LSM11, MATK, FBL, ACVR1B, STK11, CD86, BMP1, E2F4, VKORC1, ANKRD20A5P, RPL13, PCSK6, LCK
